# super

Organism: Homo sapiens
Source: Harmonizome dataset GeneRIF Biological Term Annotations
Set type: biological term
Association: gene-biological term associations from literature-supported statements describing functions of genes
Measurement: association by literature curation

Genes (14):
- ADIPOQ (adiponectin, C1Q and collagen domain containing)
- AFF1 (ALF transcription elongation factor 1)
- AFF4 (ALF transcription elongation factor 4)
- AICDA (activation induced cytidine deaminase)
- APMAP (adipocyte plasma membrane associated protein)
- APOE (apolipoprotein E)
- CDK9 (cyclin dependent kinase 9)
- ELL (elongation factor for RNA polymerase II)
- ELOC (elongin C)
- HNF1B (HNF1 homeobox B)
- IL13 (interleukin 13)
- KMT2A (lysine methyltransferase 2A)
- POLR2A (RNA polymerase II subunit A)
- TARDBP (TAR DNA binding protein)
